GOBP_CARDIAC_CHAMBER_FORMATION
Homo sapiens, MSigDB 2026.2.Hs, GO biological process

cardiac chamber formation

Exact source: GO:0003207

Members (10):
BMP2 EDNRA HAND1 HAND2 MEF2C MESP1 NOTCH1 TBX2 TBX20 TBX5
